# phospholipase binding

Organism: Danio rerio
Source: Gene Ontology annotations
Aspect: molecular function
Evidence codes: IBA biological aspect of ancestor

Binding to a phospholipase.

Genes annotated directly (1):
- apoc2 (apolipoprotein C2): enables, IBA

Identifier: GO:0043274
Parent terms: is a enzyme binding
